Organism: Drosophila melanogaster
Source: GTRD 18.06
Method: at least one ChIP-seq meta-cluster of the factor in the promoter, -1000 to +100 bp from the transcription start site

Bound genes (28):
- RhoGAP71E (Rho GTPase activating protein at 71E)
- tna (tonalli)
- elB (elbow B)
- CG34299 (uncharacterized protein)
- otk2 (off-track2)
- Fmo-2 (Flavin-containing monooxygenase 2)
- sgg (shaggy)
- mir-2283 (mir-2283 stem loop)
- btsz (bitesize)
- Kdm3 (Lysine demethylase 3)
- nej (nejire)
- Crk (Crk oncogene)
- tRNA:Leu-TAG-1-1 (transfer RNA:Leucine-TAG 1-1)
- dnc (dunce)
- CG33144 (uncharacterized protein)
- Asator (asator)
- mRpL47 (mitochondrial ribosomal protein L47)
- jigr1 (jing interacting gene regulatory 1)
- sdt (stardust)
- Shrm (Shroom)
- CG43658 (uncharacterized protein)
- CG7656 (uncharacterized protein)
- lncRNA:CR44733 (long non-coding RNA:CR44733)
- MFS10 (Major Facilitator Superfamily Transporter 10)
- CG8176 (uncharacterized protein)
- CG12643 (uncharacterized protein)
- tRNA:Leu-TAG-1-2 (transfer RNA:Leucine-TAG 1-2)
- CG13029 (uncharacterized protein)

Factor: HDAC11 (Histone deacetylase 11)
